# Vitamin A

Organism: Homo sapiens
Source: Enrichr library PhenGenI Association 2021
Set type: genes mapped to variants associated with a trait
Resource: https://www.ncbi.nlm.nih.gov/gap/phegeni

Genes (60):
- ANO4 (anoctamin 4)
- MIR5186 (microRNA 5186)
- TTR (transthyretin)
- SLC35F4 (solute carrier family 35 member F4)
- DNAH14 (dynein axonemal heavy chain 14)
- KCNQ1 (potassium voltage-gated channel subfamily Q member 1)
- RPL5P19 (ribosomal protein L5 pseudogene 19)
- BAZ2B (bromodomain adjacent to zinc finger domain 2B)
- B4GALT6 (beta-1,4-galactosyltransferase 6)
- C5orf15 (chromosome 5 open reading frame 15)
- MIR4669 (microRNA 4669)
- ATF1P1 (activating transcription factor 1 pseudogene 1)
- CEP192 (centrosomal protein 192)
- CBLN2 (cerebellin 2 precursor)
- IPMK (inositol polyphosphate multikinase)
- IQGAP2 (IQ motif containing GTPase activating protein 2)
- CFAP20DC-AS1 (CFAP20DC antisense RNA 1)
- OFCC1 (orofacial cleft 1 candidate 1 (pseudogene))
- PLCL2 (phospholipase C like 2)
- EXOC6B (exocyst complex component 6B)
- MAF (MAF bZIP transcription factor)
- GUCY1B1 (guanylate cyclase 1 soluble subunit beta 1)
- PLCB1 (phospholipase C beta 1)
- ADSS2 (adenylosuccinate synthase 2)
- RPS15AP13 (ribosomal protein S15a pseudogene 13)
- AKR1B1P1 (aldehyde reductase family 1 member B1 pseudogene 1)
- ITGA8 (integrin subunit alpha 8)
- DYNLRB2 (dynein light chain roadblock-type 2)
- FFAR4 (free fatty acid receptor 4)
- RAD17P1 (RAD17 pseudogene 1)
- LINC00299 (long independently transcribed non-coding RNA 299)
- PLA2G4A (phospholipase A2 group IVA)
- SLC4A5 (solute carrier family 4 member 5)
- TIMP3 (TIMP metallopeptidase inhibitor 3)
- MACROD2 (mono-ADP ribosylhydrolase 2)
- RPL32P14 (ribosomal protein L32 pseudogene 14)
- FHIT (fragile histidine triad diadenosine triphosphatase)
- MIR1289-2 (microRNA 1289-2)
- ERGIC1 (endoplasmic reticulum-golgi intermediate compartment 1)
- FDPSP1 (farnesyl diphosphate synthase pseudogene 1)
- SPR (sepiapterin reductase)
- COL5A1 (collagen type V alpha 1 chain)
- RGS12 (regulator of G protein signaling 12)
- CCDC198 (coiled-coil domain containing 198)
- RPL36AP21 (ribosomal protein L36a pseudogene 21)
- HULC (hepatocellular carcinoma up-regulated long non-coding RNA)
- RPL21P71 (ribosomal protein L21 pseudogene 71)
- TNFSF11 (TNF superfamily member 11)
- MARK2P15 (MARK2 pseudogene 15)
- NRG3 (neuregulin 3)
- MRPS35P3 (mitochondrial ribosomal protein S35 pseudogene 3)
- GTSCR1 (Gilles de la Tourette syndrome chromosome region, candidate 1)
- DAZL (deleted in azoospermia like)
- FAM216B (family with sequence similarity 216 member B)
- AHR (aryl hydrocarbon receptor)
- AADACL2 (arylacetamide deacetylase like 2)
- ZIC4 (Zic family zinc finger 4)
- RGS6 (regulator of G protein signaling 6)
- LPP (LIM domain containing preferred translocation partner in lipoma)
- LARGE1 (LARGE xylosyl- and glucuronyltransferase 1)
